# SCML4 (Scm polycomb group protein like 4)

Organism: Homo sapiens
Source: ChEA3 tissue library, upper GI
Content: genes co-expressed with the factor in samples of this tissue

Co-expressed genes (300):
P2RX3, MYOM2, RP11-458F8.3, TIMM8BP2, SDS, UBE2D3P1, CTD-2161E19.1, RP13-15M17.1, RPSAP29, RPS19P1, TMEM18, RP11-436J20.1, RPLP1P6, LACTB, RPL37P15, CKLF-CMTM1, HNRNPCP2, AFF2, NFKBIL1, RP11-864N7.2, PDPN, ZNF239, NACA4P, RPL34P23, PPP1R1B,
SH3GL1P3, RPLP0P2, RSPH9, ZNF260, HNRNPA3P3, KIN, RMP64, CNIH3, MORN4, TRAPPC5, HTR3B, AC091633.2, ATG7, KCNAB3, RP11-124L9.6, RPS11P7, ZNF177, RPLP1P11, BRDT, PLA2G7, HDAC4, CIMIP2A, PET100, RP11-977G19.10, FOXS1,
TMEM70, RP11-477G18.2, GPR62, MRPL15, RPS3AP47, RP11-373E16.1, DEAF1, GRIN2B, BSN, LEPROTL1, FAM227A, RP11-50D9.1, SRARP, RPL38, STING1, PCBP4, LST1, RP11-428J1.2, CDC40, RP11-318C24.1, XPNPEP3, OTUD1, KCNJ6, RP11-632C17__A.1, ADGRF2P,
QTRT2, COX5A, SDHAF3, PRLHR, BMP4, MMACHC, AC008753.3, SIKE1, CYLC2, SYF2, RP11-40C6.2, ADAT2, UPF3AP2, RPL9P8, PNMA8A, CITED1, PCDHGB4, CRLF2, UBXN11, RPL3P3, LAMTOR3, FAM216B, LENG9, TRAPPC9, SDHAP3,
CECR2, ZNF826P, NGDN, NEIL1, ANAPC7, AP000936.1, RP11-722G7.1, PIGH, MRPL2, NECTIN4-AS1, ZNF157, SLIT1, MRNIP, CNPY3, VWC2, RP11-229A12.2, ZNF766, BORCS8, SPATA6, RPS28, GABRA1, AC159540.14, RPL23AP48, RPL21P39, SMIM31,
HLA-DPB1, H3C4, RP11-452N17.1, RP11-586D19.1, KRIT1, LRTOMT, CYLD, EMILIN3, TREML2, RPL36, GAL, SRP14, PAIP1, CERCAM, CTC-425K20.1, HLA-F, RNF125, LRRC74B, GSTM4, GFM2, CISD2, RGS3, RPLP2, TRIM13, ENKUR,
CAPSL, RIMS2, ETFA, RPL12P8, RBMS3, PCBD1, C8orf74, BNIP1, CD72, BRWD3, MT-ATP6, MOK, PPP2R3B, RGS22, NAP1L3, PCDHGA1, AC007040.11, AL928654.7, UQCR10, GTF2F2, FBXL2, CTC-554D6.1, FOXJ1, DNAH9, SBK1,
ALOX15, THAP12P9, IFT38, PCNP, ARHGEF38, CHMP5, SPAG6, RPL36A, POU2AF1, HSPA1A, MRO, PIPSL, ATP5IF1, FAU, PTCD1, PUSL1, P4HA2, NUDT14, PURG, GJB7, KCNK6, LAT2, ARIH2OS, HSBP1, ACOT13,
PDCD6IPP2, HSPH1, FGF1, KCNJ5, DIRAS3, MAP3K19, HHLA2, FZD8, CARD10, LEF1, SAXO5, ZNF836, SOWAHD, LRRC10B, CTC-539A10.7, C8orf89, ZDHHC24, TCF7L1, RPL37P23, ATCAY, COA3, CERS1, ZNF585B, GAD2, NDUFB6,
CATIP, GAMT, GPBP1L1, TTC21B, NME7, RP11-216N21.2, MT-ND3, AC002310.17, ZC2HC1A, DAW1, SPMIP6, HYPK, CHRM5, ZNF254, RPL9P32, TIPE1, GPRASP1, LYRM2, C1orf141, SEM1, FBLN5, FRMD8P1, IPMK, PKIA, ACKR2,
PTRH1, ALDH8A1, GDF6, SLA2, PRR5, EPPIN, SCN2B, SUB1, HPCAL4, RPL28, RPL21P131, OBSCN-AS1, METTL5, DYNLT1, CTD-2369P2.12, TUBA4B, MAP9, NPAS3, RPL3P7, GPLD1, TVP23C, AP4S1, ZBTB3, PKP2, PAK5,
MICOS10, SMG9, LCA5, MOV10L1, RP11-10G12.1, RP11-310N16.1, DCST2, ZKSCAN8, LRRC71, MLF1, HNRNPA3P6, KIF19, ZNF565, NUPR1, TMEM176A, DNAJC25-GNG10, AC016727.3, GPR37L1, C1orf87, ZMYND10, CD200R1, CIMAP3, OR7E162P, STOML3, STYXL2
